regulation of branching involved in prostate gland morphogenesis
Homo sapiens, miEAA, miRPathDB GO Biological process mature

microRNAs (6):
hsa-miR-22-3p, hsa-miR-4700-5p, hsa-miR-206, hsa-miR-4667-5p, hsa-miR-8089, hsa-miR-488-5p
